# neonatal-onset type II citrullinemia

Organism: Mus musculus
Source: Alliance of Genome Resources disease annotations
Evidence codes: IEA electronic annotation

A citrullinemia characterized by poor growth, intrahepatic cholestasis, and increased serum citrulline that has material basis in homozygous or compound heterozygous mutation in the SLC25A13 gene on chromosome 7q21.

Associated genes (2):
- Slc25a13 (solute carrier family 25 (mitochondrial carrier, adenine nucleotide translocator), member 13): implicated via orthology, IEA based on Aralar (Dme), SLC25A13 (Hsa)
- Slc25a12 (solute carrier family 25 (mitochondrial carrier, Aralar), member 12): implicated via orthology, IEA based on Aralar (Dme)

Identifier: DOID:0070341
Synonyms: CDNI; neonatal citrullinemia; neonatal citrullinemias; neonatal intrahepatic cholestasis caused by citrin deficiency; NEONATAL INTRAHEPATIC CHOLESTASIS DUE TO CITRIN DEFICIENCY; neonatal-onset citrullinemia type 2
Parent terms: is a autosomal recessive disease; is a Citrullinemia Type 2
